Organism: Mus musculus
Source: MSigDB 2026.2.Mm, GO biological process

Members (21):
- Sirt2 (sirtuin 2)
- Bex6 (brain expressed family member 6)
- Tppp (tubulin polymerization promoting protein)
- Kat2a (K(lysine) acetyltransferase 2A)
- Yeats2 (YEATS domain containing 2)
- Kat14 (lysine acetyltransferase 14)
- Fry (FRY microtubule binding protein)
- Sgf29 (SAGA complex associated factor 29)
- Dr1 (down-regulator of transcription 1)
- Wdr5 (WD repeat domain 5)
- Zzz3 (zinc finger, ZZ domain containing 3)
- Bex4 (brain expressed X-linked 4)
- Tada2a (transcriptional adaptor 2A)
- Kat2b (K(lysine) acetyltransferase 2B)
- Mbip (MAP3K12 binding inhibitory protein 1)
- Nek3 (NIMA (never in mitosis gene a)-related expressed kinase 3)
- Tada3 (transcriptional adaptor 3)
- Hdac6 (histone deacetylase 6)
- Ep300 (E1A binding protein p300)
- Flna (filamin, alpha)
- Mapt (microtubule-associated protein tau)

Set: GOBP_TUBULIN_DEACETYLATION
tubulin deacetylation
Exact source: GO:0090042
